Organism: Bos taurus
Source: Gene Ontology annotations
Aspect: biological process
Evidence codes: IEA electronic annotation

Genes annotated directly (1):
- NRP2 (neuropilin 2): involved in, IEA

GO term: dorsal root ganglion morphogenesis
The developmental process by which a dorsal root ganglion is generated and organized.
Identifier: GO:1904835
Synonyms: ganglion of dorsal root morphogenesis; ganglion spinalis morphogenesis; spinal ganglion morphogenesis; spinal ganglion part of peripheral nervous system morphogenesis
Parent terms: is a ganglion morphogenesis; part of dorsal root ganglion development
